Organism: Homo sapiens
Source: CellMarker 2.0
Tissue: Lung
Condition: Lung Adenocarcinoma

Marker genes (1):
- TAGLN (transgelin): experiment (PMID 35140113)

Cell type: Myofibroblastic cancer-associated fibroblast, Lung, Lung Adenocarcinoma
Papers: Single-cell transcriptome analysis revealed a suppressive tumor immune microenvironment in EGFR mutant lung adenocarcinoma. Journal for immunotherapy of cancer 2022 (PMID 35140113)
